Organism: Homo sapiens
Source: ChEA3 tissue library, retina
Content: genes co-expressed with the factor in samples of this tissue

Co-expressed genes (300):
GGN, LMF2, MBD3, B3GNT9, JOSD2, SLC39A13, TSPAN4, SLC10A3, GIPC1, LZTS2, CTB-50L17.10, TSPO, CENPB, SYDE1, TMEM250, MPG, NACC1, CD151, FBXL8, CHST14, DNASE1L1, DGKQ, VPS9D1, FZD2, TSEN34,
AP2S1, CMC4, TRIP6, ZNF579, HGS, SH3GL1, ABHD17A, ZNF628, SCRN2, PIGQ, BCKDK, CCDC61, MARVELD1, HDAC10, IKBKG, RAVER1, TSSK6, NELFB, UNC45A, UNC93B1, SIRT6, PRR22, SLC35B2, LDLRAD2, XYLT2,
BORCS8-MEF2B, RP11-5A19.5, TMEM256-PLSCR3, TNFRSF1A, NAGS, TOR4A, TNS3, INPPL1, DHX58, STX10, B9D2, POLR2L, PTPA, ORAI3, SORBS3, HPS6, ICAM3, CCDC102A, SLC2A4RG, ABHD16B, ARPC4, NUDT18, MVP, INF2, MBOAT7,
RHBDF1, BCAR1, RPS6KA4, HOMER3, RAB34, SIX5, ARFGAP1, C11orf68, QSOX1, CHPF2, CPTP, PARP3, COMT, TMEM187, MGAT4B, RPLP1, TRADD, TM9SF1, FAH, ARHGEF1, ITGA7, RNF224, POLR2E, FZR1, TMEM129,
SEPTIN9, STX4, GJD3, SLC75A1, SELENOO, EMD, TIMM13, FBXL9P, NCLN, C1QTNF12, SPPL2B, BRI3, MCIDAS, NACC2, MMP14, EFEMP2, ARHGDIA, UBTD1, TALDO1, HSPB1, AC112497.1, TAX1BP3, GALNT2, SPATC1L, METRN,
KIAA2013, ZBTB42, ZNF668, VEPH1, DAPK3, TUBGCP2, LRP10, SNAPC2, EVA1B, TP53I13, PNPLA2, GNAI2, ZDHHC8, PSMB10, COPZ2, DECR2, MAP3K11, CA5BP1, AGPAT2, SHISA4, S100A16, FPGS, MRPL12, TRAF7, YIF1B,
BABAM1, RITA1, CSNK1G2, FURIN, TST, RFX1, ADAT3, AKT1S1, MOGS, ZNF503, TTYH3, RIC8A, PLA2G15, ZNF524, LMAN2, ITGB5, RRBP1, ERCC2, RABEP2, GALK1, CMTM7, APEX2, RAB43, PRKCSH, VKORC1,
CUEDC2, GPC1, SLC38A10, RASSF7, SDF4, SLC16A3, TSR3, ZDHHC16, SURF4, FADD, RBM42, SSBP4, DDX54, CSF1, TRMT2A, CD81, SMPD1, RNH1, SERPINH1, OGFR, PSMB8, PTTG1IP, VAMP5, TELO2, ZNF512B,
TMED1, DDA1, TMEM171, MXRA8, RFXANK, EMP3, KIF1C, CTXN1, GPX1, PPARD, AKT1, TMEM121, UCN, NTN4, CDPF1, RAB32, TOMM34, GMEB2, MVB12A, BAX, BCAT2, NEK6, SCAF1, GALE, CBLN3,
PARVA, RP11-565P22.6, GNB2, PYROXD2, SF3A2, FOXD1, LMNA, ABL1, ABCC1, TUBB6, TRABD, NUBP2, TKT, MAMSTR, MED15, PHLDA3, LAMTOR1, SCO2, SCARF2, AC024592.12, SMARCD2, RARG, PDLIM7, WDR18, RNPEPL1,
TEN1, P3H3, EPHB4, YIPF2, MYDGF, AP5B1, EHD2, LIMK1, PLEKHF1, XKR8, PTBP1, LOXL1, SLC29A1, ZGPAT, HPS1, TMEM115, FASTK, CANT1, CDC42EP1, METTL26, MSN, GPX8, ETHE1, OGFOD3, UBXN6,
SNX17, BCAP31, RWDD2B, LTBP3, ZNF205, FAM234A, MAP1S, ELOVL1, IKBKE, TBC1D9B, CRTAP, DOK1, PGLS, ADAM15, PLS3, TMEM161A, TMED9, PPP1R14B, ARHGEF18, ZNF575, FBXW5, DCAF15, NR1H2, RP1-199J3.5, PIGT

Transcription factor: ZNF837 (zinc finger protein 837)
